Organism: Homo sapiens
Source: Alliance of Genome Resources disease annotations
Evidence codes: IAGP association of genotype and phenotype; IEA electronic annotation

Associated genes (1):
- ALG3 (ALG3 alpha-1,3- mannosyltransferase): implicated, IAGP | implicated via orthology, IEA based on ALG3 (Sce)

Disease: congenital disorder of glycosylation Id
A congenital disorder of glycosylation I that is characterized by severe neurologic involvement associated with dysmorphism and visual impairment and has material basis in homozygous or compound heterozygous mutation in the ALG3 gene on chromosome 3q27.
Identifier: DOID:0080556
Synonyms: ALG3-CONGENITAL DISORDER OF GLYCOSYLATION; ALG3-RELATED CONDITION; carbohydrate-deficient glycoprotein syndrome, type 4; CARBOHYDRATE-DEFICIENT GLYCOPROTEIN SYNDROME, TYPE IV; CDG1D; CDG Id
Parent terms: is a congenital disorder of glycosylation type I; is a autosomal recessive disease
